# negative regulation of smoothened signaling pathway involved in dorsal/ventral neural tube patterning (GO:1901621)

Organism: Mus musculus
Source: miEAA, GO Annotations indirect mature

microRNAs (18):
mmu-miR-181b-5p, mmu-miR-181c-5p, mmu-miR-377-3p, mmu-miR-133a-3p, mmu-miR-3097-3p, mmu-miR-340-5p, mmu-miR-335-3p, mmu-miR-1912-3p, mmu-miR-181d-5p, mmu-miR-5135, mmu-miR-9-5p, mmu-miR-669g, mmu-miR-26a-5p, mmu-miR-362-5p, mmu-miR-717, mmu-miR-139-5p, mmu-miR-181a-5p, mmu-miR-124-3p
